Organism: Homo sapiens
Source: KEA3, ARCHS4.coexp library
Content: genes co-expressed with the kinase across public RNA-seq samples

Co-expressed genes (300):
ABCA1, ABCA5, ACAA2, ACVR2A, ADD3, ADNP, AEBP2, AGL, AK6, ALDH6A1, ALPK2, ANKRD10, ANKRD40, ANO5, APOA1, APPL1, ARF4, ARF6, ARHGAP1, ARHGAP42, ARHGAP5, ARID2, ARL1, ARSDP1, ARSJ,
ATP6V1A, ATP6V1D, ATRX, AXL, B4GALT4, BACE1, BAG4, BMPER, BNIP3P17, BROX, CACNB2, CACUL1, CADPS, CALM2, CALU, CAP2, CAPZA1, CARMIL1, CASK, CBR4, CCDC141, CCDC81, CCDC90B, CCKBR, CDC42BPA,
CDH13, CDH2, CER1, CFL2, CHGB, CHP1, CLOCK, CNEP1R1, CNTNAP2, COPB1, CPE, CPEB4, CSNK1A1, CTTN, DAAM1, DCPH1, DCUN1D1, DCUN1D4, DDAH1, DENND2C, DENND5B, DNAJC16, DNAJC3, DPYSL2, DST,
DSTN, DYNLT3, DZIP3, EAF1, EEA1, EIF2S3, EIF4E, ELL2, EMC2, ENAH, ENPP2, ERBB4, ETNK1, EXPH5, FAM114A1, FAM117B, FAM171B, FAM234B, FAM76A, FAP, FBXO36, FGF12, FGF14, FKBP9, FLRT3,
FNIP1, GABRG2, GATA4, GATA5, GATA6, GCG, GCNT4, GFPT1, GLS, GOLGA4, GOLIM4, GOLT1B, GPC6, GPR22, GRM5, GXYLT2, HACD3, HIBCH, HIGD1A, HMGCS2, IAH1, IBTK, IDH1, IGDCC4, ITCH,
ITGB8, KIAA0232, KLHL28, KPNA6, LCLAT1, LIFR, LIMCH1, LIN7C, LSM12, LYSMD1, MAGEB17, MAGEE1, MAP7D2, MAPK1IP1L, MARCKS, MCC, MCOLN3, MDH1, MEPE, MIER1, MLIP, MORF4L1, MORF4L2, NAA15, NAA20,
NAPG, NEBL, NHSL1, NR2C1, NT5DC3, NXNL2, OCLN, OPN1SW, OSTC, PAFAH1B2, PAM, PAPSS1, PARM1, PCMTD1, PCMTD2, PCNP, PCYOX1, PDGFC, PDS5B, PDZK1, PER2, PFN2, PGGT1B, PGM3, PHACTR2,
PJA2, PLCXD3, PON2, POPDC1, PPP1CB, PPP6R3, PRDX3, PRELID3B, PRICKLE2, PRKAB2, PTEN, PTGR1, QKI, R3HDM2, RAB18, RAB21, RAB22A, RAB33B, RAB3B, RANBP17, RAP1GDS1, RAP2C, RARS2, RBBP4, RBMS3,
RDX, REEP3, REV3L, RFX6, RGPD5, RGPD6, RGS4, RHOBTB3, RIMBP2, RIN2, RNF217, RO60, RRAGD, SAMD12, SAMD8, SAR1A, SAR1B, SC5D, SCG2, SCG5, SCN7A, SCOC, SDCBP, SEC22B, SEC31A,
SEMA3E, SEMA5A, SEMA6D, SENP5, SEPTIN11, SEPTIN7, SERINC5, SGCB, SGCE, SKIC3, SKIL, SKP1, SLC2A13, SLC30A7, SLC35F1, SLC39A9, SLC8A1, SLX4IP, SMAD2, SMARCA1, SNX24, SORBS2, SRGAP2B, SRGAP2C, SRPRB,
SRSF6, SSR1, SSR3, STRN3, SUCLA2, SUGT1, SYAP1, SYNC, SYNJ2BP, TBC1D24, TBL1XR1, TECRL, TENT5A, THAP5, THRAP3, THUMPD1, TLK1, TM4SF4, TMED4, TMEM209, TMEM263, TMEM33, TMEM41B, TMTC3, TOR1AIP2,
TRIM59, TRIP11, TSPYL1, TTC3, TTR, TUB, TULP4, UBA6, UBE2B, UBE4A, UBR3, UGCG, VPS35, WNK3, WSB2, WTAP, YWHAZ, ZBTB41, ZDHHC2, ZDHHC21, ZFX, ZNF518B, ZNF570, ZNF826P, ZNF886P

Kinase: CAMK2D (calcium/calmodulin dependent protein kinase II delta)
